Organism: Homo sapiens
Source: Harmonizome dataset NURSA Protein Complexes
Set type: protein complex
Association: protein-protein complex associations by identification of protein in complex recovered using IP-MS
Measurement: protein complex by immuno-precipitation followed by mass spectrometry

Genes (78):
ACTG1, ACTG2, ACTL6A, ALX1, B3GLCT, BAG2, CCAR2, CNNM3, CSTF1, CSTF2T, CSTF3, CTNND1, DCD, DDX39A, DNAJC7, EEF1A1, EEF1A2, EIF4A2, FASN, FLNA, GBP5, GTF2I, HNRNPK, HSP90AB1, HSPA1B,
HSPA1L, HSPA2, HSPA5, HSPA6, HSPA8, HSPA9, HSPD1, LMNA, MAD1L1, MATR3, MTA2, MTCL2, NDRG1, NEDD4, NUCLEOLIN, NUMA1, PARP1, PATL1, PBRM1, PCBP1, PCBP3, PKD1L1, POLDIP3, POLE, RAVER1,
RBBP7, RBM25, RBM39, RFC2, RPL11, RPL17, RPLP2, RPRD2, RPS14, RUVBL1, RUVBL2, SCAND1, SEPTIN7, SEPTIN9, SPATA16, THSD1, TOP2A, TUBA1C, TUBA3E, TUBB, TUBB2A, TUBB4B, TUBB6, TXN, UBASH3A,
VIM, WDR7, ZBED1

Gene set: BL2725 (SCAND1)
